Organism: Homo sapiens
Source: Enrichr library DepMap CRISPR GeneDependency CellLines 2023
Set type: genes whose CRISPR knockout reduces the fitness of a cancer cell line
Resource: https://depmap.org/

Genes (515):
SAMD4B, AMBRA1, POM121, GFM2, APEX2, CNOT9, OTUD5, KDM8, UBE2V1, DDX31, AP1M1, CHTF18, TEN1, PKN2, GTF3C6, NDUFB8, DYNC1LI2, RNASEH2C, HSF1, PDZK1, MRPL12, LARP4, EIF5B, STAT3, KIF18B,
NDUFB6, TLCD3B, MEMO1, COA5, TAF1D, MRM2, TEDC1, PRKRIP1, C1QBP, CRK, NME6, EMC1, NCKAP1, EDC4, ERCC6L, COIL, TOMM70, CIRSR, SCO2, ITGAV, CAMLG, HCN2, TUBD1, CCNC, C8orf33,
PNKP, NDUFA13, CYC1, HEXIM1, TMCO6, UQCRB, RGP1, LARS2, BRCA2, SNRNP48, CHTF8, BTAF1, ARMC5, SEC23IP, SUZ12, NUBPL, HIGD2A, XCL2, ZNF143, GET1, SLK, SHLD2, RIPK3, LEMD2, ZNF479,
ITGB1, SPATA31A7, PPP2R2A, CARS2, CERS2, MRPS6, CERT1, SRSF9, LST1, PSTK, CKS2, MSL1, FRS2, GOLT1B, THAP12, HS2ST1, PIM1, PLTP, MGAT1, ELOF1, GET4, SEPSECS, TAGLN2, QRSL1, MRPL47,
IMMT, MRPL24, MIB1, SREBF1, CDK6, WDR89, ESRRA, MRPS18B, GLRX3, DAXX, IL6ST, NDUFS2, COQ2, DOLK, CPOX, NDUFA6, MRPL48, B3GNT3, MRPL28, KHDRBS1, CCDC93, ARPC2, UBALD2, TSLIG2, TXNRD1,
TWNK, RHOT2, MSL3, HSPA14, PPP6C, LCMT1, MSN, CCDC137, USP1, MDM4, SLIRP, LAGE3, RAD51B, RARS2, RAB7A, NDUFA8, MDM2, MRPL9, MAP3K4, TLCD1, BRPF1, CEND1, MICOS13, TIMM8A, EIF5AL1,
ANKRD52, NFU1, NSUN5, EARS2, NDUFAF5, PTBP1, MANF, PDLIM7, SCNM1, SAR1A, SSBP1, SAMD14, CENPP, STN1, XRCC1, TRMT10C, KPNA6, TPRKB, PRPF39, OR2L5, KMT2D, GOLGA8M, RHPN1, ACAD9, NDUFAF3,
HEMK2, EXT1, CHD1, MEAF6, ITGB5, MPRIP, NAA35, ICE2, MIPEP, H2AC25, EEFSEC, ADAT2, LIAS, NDUFV2, ARF1, HAPLN2, MRPS17, LENG8, OR2M3, INTS10, PRORP, POLG2, MRPL50, TUBB4B, AQP12B,
KMT5B, EAF1, HSD17B10, COA7, UBAP2L, USE1, MRPL14, B3GAT3, C19orf25, AKTIP, MCMBP, ANKRD49, ZNF91, PINX1, LRRC37A2, RNF168, SNX17, MRPL15, XRCC2, YME1L1, HNRNPA2B1, RMND5A, MRPS26, DPM2, MED7,
RBM18, TAFAZZIN, NDUFB11, BRAT1, NDUFB4, DIDO1, GLRX5, PI4KB, NDUFA2, INPP5K, STT3A, KXD1, BCAR1, MRPL58, UFC1, NME2, PRCC, RASA4, CDV3, ARMC6, DPH1, OR4C46, EXT2, ELMO2, TMEM11,
SEPHS2, C3orf38, ATP5MG, ATXN10, NKAPD1, OR2M7, THAP5, WDR48, UBB, BCS1L, MRPL51, SLC25A38, NFE2L3, ZNF273, RTTN, LIFR, MRPS35, MRPS25, TEDC2, COG2, IPO4, RSPH9, TCERG1, PSME3, NSMCE2,
RBSN, MAEA, RBIS, CIT, PTCD1, SURF4, CIP2A, DNLZ, SACK1H, DYRK1A, MAPK14, COMMD8, VPS54, EPOP, AIFM1, ZNF468, MDC1, NDUFAF7, MRPL40, NCOR2, LIG1, UQCRQ, DDX1, TSLIG3B, SREK1,
B3GALT6, AARS2, MRPL22, EXTL3, PTP4A1, PRDM10, DNAJB6, ARMH3, PPP4R3A, ATP5PF, MTCH2, TUBE1, TRAPPC2L, MRPL18, MRPL23, DDA1, ALG6, MTRF1L, CTDNEP1, UQCC3, ADAT3, MRPS2, ARNT, NDUFA1, NACA2,
ALDOC, LAMTOR4, FBXL18, GON4L, BMPR1A, FASTKD5, STEEP1, ZNF593, VPS52, WDR26, BRAP, WARS2, RHBDF1, NDUFS1, CENPO, FARS2, TAPT1, RABL2A, KNTC1, ABRAXAS1, JUN, TMEM242, ISCA1, NDUFA10, VEZF1,
GADD45GIP1, UVRAG, RAB1A, OST4, ORC3, HEATR3, WASHC2C, NR2C2AP, MCPH1, WWTR1, H3-4, SMPD4, MTFMT, CWF19L1, FERMT2, ZNF511, ANKRD17, YAP1, SPTSSA, SCRT1, ANAPC13, DHX29, PARL, DICER1, AHCYL1,
TSEN34, TADA2A, UQCR10, TEFM, SLC35B2, LDB1, UBR5, NAF1, CTAGE9, GCN1, ATP5PO, KMT2A, FGFR1OP2, SLC25A33, PGM3, COX5B, CORO1C, FOSL1, CASC3, CTC1, MRPS9, TRIM28, ZFC3H1, AQP7, VEZT,
STARD7, SLC4A1AP, GPI, HDAC2, LMNA, DPM3, PDCD5, KCTD10, SFR1, RCC2, DNAJC19, BARD1, NSUN4, MRPL3, CNN2, FRG2C, PARS2, INTS13, NHEJ1, UNC50, METTL17, VCL, GANAB, MRPS28, GZMH,
AURKAIP1, WDR4, INTS14, ENO1, ERAL1, ASB16, PARD6B, TEAD3, MRPS31, TUFM, VPS53, PDCL3, METTL1, ATXN7L3, LSM12, MRPS27, ARHGEF7, UBE2H, LGALS9, ACACA, FOXK1, NDE1, IGLON5, TBL1XR1, TIMM17A,
PPP1CC, SEPHS1, MICOS10, MRPL2, MRPL46, TRUB2, RNF11, MYRF, VTI1B, SRRD, EMC4, COMMD3, PLAGL2, C18ORF21, CUL2, CWC25, GNL1, MED25, ATP5ME, STRIP1, OTX1, TRAPPC12, FAM168A, TEKT4, TFB1M,
POLR1G, RCC1L, AASDHPPT, COG4, MRPL11, TEAD1, MTX2, CCDC9, DRAP1, HJV, SLC31A1, ZNF217, PTK2, C1D, GOLGA6D, TNPO1, IFNA17, CENPU, ATRX, NDUFAF6, SSH2, EXOC4, ALG8, MRE11, SHOC2,
CD2BP2, DET1, JAK1, DOLPP1, INTS15, RTRAF, UFL1, IPO5, SEC62, TXNDC9, SINHCAF, KIFBP, FGFR1, GFM1, GATAD2A

Gene list: Mero-95
